regulation of nervous system development
Sus scrofa, Gene Ontology annotations

Any process that modulates the frequency, rate or extent of nervous system development, the origin and formation of nervous tissue.

Identifier: GO:0051960
Parent terms: is a regulation of multicellular organismal development
Regulates: regulates nervous system development
Child terms with annotated genes: regulation of myelination (16); regulation of neurogenesis (137); negative regulation of nervous system development (39); positive regulation of nervous system development (107)
Aspect: biological process
Evidence codes: IBA biological aspect of ancestor; IEA electronic annotation

Genes annotated directly (3):
- GBX1 (gastrulation brain homeobox 1): involved in, IBA
- GBX2 (gastrulation brain homeobox 2): involved in, IBA
- RTN4 (reticulon 4): involved in, IEA

Further genes annotated to more specific terms (169):
ANKRD27, ARHGEF2, ASCL2, ATOH1, BHLHE40, BHLHE41, BIN1, CAPRIN1, CAPRIN2, CBLN1, CCL11, CDH2, CDK18, CDKL3, CHODL, CLCF1, CLSTN2, CLSTN3, CNTF, CNTFR, CST7, CTNNB1, CUL7, CUX2, CX3CR1,
DCT, DIP2B, DISC1, DLG5, DPYSL5, DSCAM, EFNA5, EGR2, EPHA7, EPHB1, EPHB2, EPHB3, F1RTW1, F2, FBXW8, FEZF1, FEZF2, FMR1, FXR1, FXR2, FZD3, GDPD2, GHRL, GOLGA4, GORASP1,
GPER1, GPRASP3, GRID2, HAP1, HELT, HES1, HES2, HES3, HES5, HES6, HES7, HEY1, HEY2, HEYL, HLTF, HMGB2, IFNG, IGDCC4, IL1RAP, IL34, IL6, ISLR, ISLR2, JUP, KDM1A,
KIF14, LGI4, LRP2, LRP4, LRRC4B, MAG, MAP2, MAP3K13, MAP6, MDK, METRN, MT3, NAP1L1, NEURL1, NF2, NKX6-2, NOTCH1, NR1D1, NRP1, NTN1, NUMB, NUMBL, OBSL1, OPRM1, PAFAH1B1,
PCM1, PLAG1, PLXNB1, PLXNB2, PLXNB3, PLXNC1, PLXND1, POU4F2, PRKCH, PRKCI, PRTG, PTN, PTPN13, QKI, RAB21, RAPGEF2, RASSF10, RLIM, RNF10, ROBO1, RTN4R, SEMA3G, SEMA4A, SEMA4D, SEMA7A,
SERPINE2, SERPINF1, SHOX2, SIRT2, SLIT2, SLITRK1, SLITRK2, SLITRK3, SLITRK4, SLITRK5, SLITRK6, SMARCD3, SOX10, SOX11, SOX8, SRPX2, SS18L1, SYNDIG1, TENM4, TGFB1, TGM2, TMEM98, TNF, TNFRSF1B, TPPP,
TREM2, TRIM32, TWF2, ULK1, ULK2, VEGFA, VIM, VSTM5, WNT2, WNT3, WNT3A, WNT5A, WNT7A, YTHDF2, ZFYVE27, ZNF335, ZNF365, ZNF488, ZPR1
